Organism: Homo sapiens
Source: Enrichr library Rummagene kinases
Set type: gene sets mined from supplementary tables of open-access papers
Resource: https://rummagene.com/

Genes (56):
WFS1 PDLIM2 HPSE2 NDST1 PTH1R UTRN CFD TMEM88 CYBRD1 ITGA8 SH3D19 CD151 ARHGAP29 CD93 BTNL9 ABCA6 COX7A1 AGER S1PR1 IGIP CYP2B6 CLDN5 NOSTRIN NPR1 MYADM
PTGDS NR4A1 NTNG1 SUSD2 ICAM2 PECAM1 EMCN BMPER LMCD1 DIPK2B TNFSF12 MCEMP1 TMEM245 FAM162B DAAM2 EDNRB S100A4 ALDH3B1 EHD2 VEPH1 TNS1 BMP5 PCDH12 LIMCH1 F10
ADRA1A KANK2 ROBO4 SLC16A12 TNFSF12-TNFSF13 RBPMS

Gene list: PMC4498179-srep11671-s1.pdf-192-GRK5 GRK5
Study: PMC4498179
